# ZNF518B (zinc finger protein 518B)

Organism: Homo sapiens
Source: ChEA3, ARCHS4 co-expression library
Content: the 300 genes whose expression follows the factor's most closely across public RNA-seq samples

Co-expressed genes (300):
TBL1XR1, CSNK1A1, MORF4L1, PPP1CB, ETNK1, MARCKS, CACUL1, CDC42BPA, SRSF6, TMEM33, ARID2, ENAH, TLK1, MAPK1IP1L, SAR1A, PAFAH1B2, WNK3, ARRDC3, DPYSL2, FAM117B, PDS5B, RO60, ZNF286A, ADNP, SRGAP2C,
AEBP2, TSPYL1, CBX5, IGDCC4, TULP4, PHACTR2, SOX11, BAG4, DAAM1, RBBP4, TP53BP1, PTEN, NFIA, UBA6, UBE2W, HNRNPH1, TOR1AIP2, RAP2C, MARCHF6, PTBP2, LCOR, MAP1B, CAPZA1, EIF4E, THRAP3,
SBNO1, PPP6R3, TMEM209, LIN7C, SRSF3, NAA15, CNTNAP2, TRIM59, HLTF, EAF1, ZFX, CASP2, ARF6, ELOVL6, SOX4, ZSWIM5, MORF4L2, CHP1, DCX, SERINC5, USP22, ZNF451, DCUN1D4, SRP9, SUGT1,
SEC22B, CXADR, PFN1, UBE4A, LSM12, CBR4, SYNJ2BP, INO80D, LCLAT1, MID1, RSPRY1, FNBP1L, ACVR2A, DNAJC3, DCUN1D1, EIF2S3, SLC30A7, CAMK2D, DNAJC16, SDF4, KIDINS220, STMN1, TMTC3, THUMPD1, CDH2,
USP31, SLC39A9, PGM3, NREP, GNB2, CFL1, RAB1B, FNIP1, FAM234B, RALY, SLX4IP, KLF7, TGFBR1, RAB5C, FER, NHSL1, TBC1D24, RHOBTB3, CCND2, PRELID1, PHF6, GPBP1, ANKRD40, SRGAP2B, MARCHF7,
MIER1, NAPG, SLC35F1, ATP6V0C, ZNF124, TCF7L2, TMED9, MMS22L, N4BP2, SKIL, TMEM263, MLLT11, WDR48, DCP2, TXLNA, PCM1, SKIDA1, CORO1B, CALM2, FAM76A, LNPK, PCMTD1, PPIP5K2, LIX1, CUL5,
TTC3, ZNF644, MGA, KIAA0232, NUDT3, TRA2A, LMAN2, RAP2B, ANP32E, ZNF518A, UBE2V2P2, EFNA5, KLHL28, FOXG1, CEP170, FSD1L, STUB1, CYC1, VMA21, CLPTM1, FAM171B, SMARCAD1, RANBP17, TCF4, RDX,
TMEM259, ARL6IP4, DDAH1, BAZ2B, ANKRD10, CEP162, AGO1, ZNF286B, CCDC88A, CYBA, BARD1, PGAP1, TIA1, GRINA, GPRASP3, AASDHPPT, RGPD6, MAP2K2, ATRX, BRWD1, CREB1, MAP2, GSTA4, YWHAZ, DICER1,
ALG10B, TMEM41B, TNRC6B, EEF1D, PFN2, CNOT9, APC, DPP7, LCORL, G2E3, MRPS34, MRPL42, TSC1, PCNP, PRKCSH, COPB1, NUCB1, RB1CC1, REV3L, BTF3L4, JTB, RNF217, GADD45GIP1, PRTG, APH1A,
MPDZ, RPL18, NELFB, NFIB, RUNX1T1, CHMP4B, CNOT7, ZNF292, MRPL41, PPP1R12A, RNF126, EPHA4, ZIC2, OAZ1, SGPL1, SYNC, SYNGR2, USP34, EIF5A, RAC1, CCDC90B, GDAP2, TUT4, PPP1CA, ADRM1,
RAP1GDS1, RIF1, DZIP3, DNM2, SKP1, YWHAE, CHD7, ARHGDIA, EIF1AD, PGGT1B, SNRPB, CSNK1D, SF3A2, ZNF117, FZD3, INO80E, MIB1, SEC31A, PAPOLA, ACADVL, LMF2, SLC2A4RG, MRPL12, FUBP1, PPP4R1,
TRABD, BCAT1, CEP97, OGA, ZDHHC2, CENPB, EYA3, COPE, RPS15, PFKL, PDK1, MGAT4B, PTPA, RPS9, DNAJA2, MTPAP, SAR1B, WSB1, ZBTB10, SRSF10, CXXC4, TASOR, INF2, ABCA1, ST8SIA4
